Pathway: Androstenedione Metabolism
Species: Mus musculus
Database: SMPDB, Enrichment Map gene sets
Identifier: SMP0030406
Note: members projected from human orthologs

Genes (17):
Akr1c6, Akr1d1, Cyp11b1, Cyp19a1, Dnajb11, Erp29, Hsd11b1, Hsd17b3, Hspa5, Hyou1, Pdia2, Pdia4, Pdia6, Ppib, Sdf2l1, Srd5a1, Ugt1a1
